# Enterocyte, Colon, Colon Cancer

Organism: Homo sapiens
Source: CellMarker 2.0
Tissue: Colon
Condition: Colon Cancer

Marker genes (1):
- GUCA2A (guanylate cyclase activator 2A): experiment (PMID 35221332)

Cell Ontology: CL:0000584
Papers: Single-cell transcriptomic profiling unravels the adenoma-initiation role of protein tyrosine kinases during colorectal tumorigenesis. Signal transduction and targeted therapy 2022 (PMID 35221332)
